Organism: Homo sapiens
Source: Harmonizome dataset GO Biological Process Annotations 2015
Set type: biological process

Genes (332):
ACSL6, ACTN2, ACTN4, ADRA2A, ADRB1, AHCYL1, AHNAK, AKAP6, AKAP9, AKT1, AKT2, ANK2, ANK3, ANO9, APOA2, APOC3, ASIC2, ATP1A2, ATP1B1, ATP1B2, ATP1B3, ATP2B4, AZIN1, AZIN2, BCL2,
BPIFA1, CA2, CAB39, CABP1, CACNA1A, CACNA1B, CACNA1C, CACNA1D, CACNA1E, CACNA1F, CACNA1G, CACNA1H, CACNA1I, CACNA1S, CACNA2D1, CACNA2D2, CACNA2D3, CACNA2D4, CACNB1, CACNB2, CACNB3, CACNB4, CACNG1, CACNG2, CACNG3,
CACNG4, CACNG5, CACNG6, CACNG7, CACNG8, CALHM1, CAMK2D, CASK, CASQ2, CATSPER1, CATSPER2, CATSPER3, CATSPER4, CAV1, CAV3, CCL2, CCL3, CFTR, CHP1, CLIC1, CLIC2, CLIC3, CLIC4, CLIC5, CLIC6,
CNIH2, CNIH3, COMMD1, CRACR2A, CRBN, CRH, CRHBP, CRHR1, CTNNB1, CTSS, CTTNBP2NL, CXCL12, CYBB, DAPK1, DLG1, DLG4, DMD, DPP10, DPP6, DRD2, DRD3, DRD4, EDN3, EGF, EPO,
FGF12, FHL1, FKBP1A, FKBP1B, FXYD1, FXYD2, FXYD3, FXYD4, FXYD5, FXYD7, GAL, GALR2, GCG, GJA1, GJA5, GLRX, GNB5, GPD1L, GRIN1, GRM6, GSG1L, GSTM2, GSTO1, HAP1, HCN1,
HCN2, HCN3, HCN4, HOMER1, HRC, HTT, HVCN1, IKBKB, INS, IRS2, JPH1, JPH2, JPH3, JPH4, JSRP1, KCNA1, KCNA10, KCNA2, KCNA3, KCNA4, KCNA5, KCNA6, KCNA7, KCNAB1, KCNAB2,
KCNAB3, KCNB1, KCNB2, KCNC1, KCNC2, KCNC3, KCNC4, KCND1, KCND2, KCND3, KCNE1, KCNE2, KCNE3, KCNE4, KCNE5, KCNF1, KCNG1, KCNG2, KCNG3, KCNG4, KCNH1, KCNH2, KCNH3, KCNH4, KCNH5,
KCNH6, KCNH7, KCNH8, KCNIP1, KCNIP2, KCNIP3, KCNIP4, KCNJ1, KCNJ10, KCNJ11, KCNJ12, KCNJ13, KCNJ14, KCNJ15, KCNJ16, KCNJ2, KCNJ3, KCNJ4, KCNJ5, KCNJ6, KCNJ8, KCNJ9, KCNK1, KCNK10, KCNK12,
KCNK13, KCNK15, KCNK16, KCNK17, KCNK2, KCNK3, KCNK4, KCNK5, KCNK6, KCNK7, KCNK9, KCNMA1, KCNN2, KCNQ1, KCNQ2, KCNQ3, KCNQ4, KCNQ5, KCNRG, KCNS1, KCNS2, KCNS3, KCNU1, KCNV1, KCNV2,
KEL, LAMTOR1, LGALS3, MAPK8IP2, MEF2C, MINK1, MMP9, MYO5A, NALCN, NEDD4, NEDD4L, NETO2, NHERF1, NKX2-5, NLGN1, NLGN2, NLGN3, NOS1, NOS1AP, NOX1, NPPA, OAZ1, OAZ2, OAZ3, OPRM1,
OXSR1, PARK7, PDCD5, PDE4B, PDE4D, PDGFB, PDGFRB, PDZK1, PIK3C2A, PKD2, PLA2G6, PLCG2, PLN, PPARGC1A, PPIF, PRKACA, PRKCE, PRNP, PTK2B, PTPN3, RANGRF, RASGRF1, RASGRF2, RELN, RIPK1,
RNF207, RYR2, S100A1, SCN10A, SCN11A, SCN1A, SCN1B, SCN2A, SCN2B, SCN3A, SCN3B, SCN4A, SCN4B, SCN5A, SCN7A, SCN8A, SCN9A, SEMG1, SHANK1, SHANK3, SLC26A6, SLC30A1, SLC31A2, SLC34A1, SLC9A1,
SLN, SNTA1, SPINK1, SRI, STC1, STIM1, STIM2, STK39, STOM, TCAF1, TCAF2, TESC, THBS1, TLR9, TMEM37, TPCN1, TPCN2, TRDN, TRIM27, TRPC6, TRPM5, TRPV2, TRPV3, TWIST1, UCN,
UTRN, WNK2, WNK3, WWP2, YWHAE, YWHAH, ZP3

Gene set: regulation of transmembrane transport
Any process that modulates the frequency, rate or extent of the directed movement of a solute from one side of a membrane to the other. (Gene Ontology, GO_0034762)
Link: http://amigo.geneontology.org/amigo/term/GO:0034762
